fructose biosynthetic process
Bos taurus, Gene Ontology annotations

The chemical reactions and pathways resulting in the formation of fructose, the ketohexose arabino-2-hexulose.

Identifier: GO:0046370
Synonyms: fructose anabolism; fructose biosynthesis; fructose formation; fructose synthesis
Parent terms: is a fructose metabolic process; is a hexose biosynthetic process
Aspect: biological process
Evidence codes: IBA biological aspect of ancestor

Genes annotated directly (1):
- SORD (sorbitol dehydrogenase): involved in, IBA
